Relations of Homo sapiens ADCY3 in MSigDB transcription factor motif sets, through Pathway Commons

ADCY3 has its expression controlled by MYC; MYCN; NR3C1.